GO term: protein-lysine-acetyltransferase activity
Species: Drosophila melanogaster
Database: Gene Ontology annotations
Description: Catalysis of the reaction: L-lysyl-[protein] + acetyl-CoA = N6-acetyl-L-lysyl-[protein] + CoA + H+.
Identifier: GO:0061733
Synonyms: peptide-lysine-acetyltransferase activity; peptide-lysine-N-acetylase activity; peptide-lysine-N-acetyltransferase activity; protein acetylase activity; protein acetyltransferase activity; protein-lysine-N-acetylase activity
Parent terms: is a protein N-acetyltransferase activity
Child terms with annotated genes: histone acetyltransferase activity (13); tubulin N-acetyltransferase activity (2)
Aspect: molecular function
Evidence codes: EXP inferred from experiment; IBA biological aspect of ancestor; IDA direct assay; IEA electronic annotation; ISS sequence or structural similarity

Genes annotated directly (5):
- eco (Establishment of cohesion): enables, IBA
- Elp3 (Elongator complex protein 3): enables, IDA PMID:22153374; IEA
- san (separation anxiety): enables, IBA
- TfIIB (Transcription factor IIB): enables, ISS
- Tip60 (Tat interactive protein 60kDa): enables, EXP PMID:15528408; EXP PMID:22178397; IEA

Genes annotated directly: enables, IEA (9):
- Hat1 (Histone acetyltransferase 1)
- Atac2 (Ada2a-containing complex component 2)
- enok (enoki mushroom)
- chm (chameau)
- nej (nejire)
- mof (males absent on the first)
- Gcn5 (Gcn5 acetyltransferase)
- Naa60 (N(alpha)-acetyltransferase 60)
- CG1894 (uncharacterized protein)

Further genes annotated to more specific terms (5):
Ada2b Atat lky Naa40 Taf1
